# combined oxidative phosphorylation deficiency 35

Organism: Homo sapiens
Source: Rat Genome Database disease ontology annotations
Evidence codes: IAGP association of genotype and phenotype

A combined oxidative phosphorylation deficiency characterized by global developmental delay with intellectual disability, microcephaly, and early-onset seizures that has material basis in homozygous or compound heterozygous mutation in the TRIT1 gene on chromosome 1p34.2.

Genes annotated directly (1):
- TRIT1 (tRNA isopentenyltransferase 1): IAGP from ClinVar; IAGP from OMIM; IAGP from ClinVar PMID:24901367; 1 more

Identifier: DOID:0111464
Synonyms: COXPD35; TRIT1 DEFICIENCY; TRIT1-RELATED CONDITION
Parent terms: is a autosomal recessive disease; is a combined oxidative phosphorylation deficiency
